X-linked deafness 2
Mus musculus, Alliance of Genome Resources disease annotations

An X-linked nonsyndromic deafness characterized by progressive conductive and sensorineural hearing loss and pathognomonic inner ear anomalies that has material basis in hemizygous or homozygous mutation in POU3F4 or upstream regulatory elements of this gene on chromosome Xq21.1.

Identifier: DOID:0111737
Synonyms: Deafness 3, conductive, with stapes fixation; Deafness, Conductive, with Stapes Fixation; DFN3; DFNX2; mixed deafness with perilymphatic gusher; Nance deafness
Parent terms: is a X-linked nonsyndromic deafness; is a Conductive Hearing Loss
Evidence codes: IEA electronic annotation

Associated genes (1):
- Pou3f4 (POU domain, class 3, transcription factor 4): implicated via orthology, IEA based on POU3F4 (Hsa)
